Organism: Homo sapiens
Source: Enrichr library Rummagene kinases
Set type: gene sets mined from supplementary tables of open-access papers
Resource: https://rummagene.com/

Genes (37):
AKT1, AKT2, ALK, AMER1, APC, ARAF, ARID1A, ASXL1, ATM, ATRX, AURKA, B2M, BAP1, BCL2, BCOR, BIRC3, BRAF, BRCA1, BRCA2, BRIP1, BTG1, BTK, CALR, CARD11, CASP8,
CBL, CCND1, CCND2, CCNE1, CCNE2, CD274, CD79B, CDH1, CDK12, CDK2, FGFR4, MPL

Gene set: PMC9310594-HIS-80-847-s002.docx-1-ACVR1 ACVR1
Study: PMC9310594
